Organism: Homo sapiens
Source: miEAA, GO Annotations indirect mature

microRNAs (4):
- hsa-miR-122-5p
- hsa-miR-24-3p
- hsa-miR-103a-3p
- hsa-miR-7-5p

microRNA set: 4-hydroxybutyrate receptor activity (GO:0062124)
